microRNA set: RP11-69L16.4
Species: Homo sapiens
Database: miEAA, NPInter precursor

microRNAs (1):
- hsa-mir-451a
